Organism: Homo sapiens
Source: Gene Ontology annotations
Aspect: biological process
Evidence codes: IDA direct assay; IEA electronic annotation; IMP mutant phenotype; ISS sequence or structural similarity

Genes annotated directly (4):
- DISP3 (dispatched RND transporter family member 3): involved in, IDA PMID:25281927
- NES (nestin): involved in, ISS
- FZD9 (frizzled class receptor 9): involved in, IMP PMID:27509850
- SBNO1 (strawberry notch homolog 1): involved in, ISS

Genes annotated directly: involved in, ISS; IEA (8):
- DLL4 (delta like canonical Notch ligand 4)
- INSM1 (INSM transcriptional repressor 1)
- KDM1A (lysine demethylase 1A)
- MDK (midkine)
- NAP1L1 (nucleosome assembly protein 1 like 1)
- PROX1 (prospero homeobox 1)
- RASSF10 (Ras association domain family member 10)
- TOX (thymocyte selection associated high mobility group box)

Genes annotated directly: involved in, IEA (6):
- GRM5 (glutamate metabotropic receptor 5)
- LHX2 (LIM homeobox 2)
- CTNNB1 (catenin beta 1)
- FLNA (filamin A)
- NR2E1 (nuclear receptor subfamily 2 group E member 1)
- GNAI2 (G protein subunit alpha i2)

Further genes annotated to more specific terms (15):
- CX3CL1 (C-X3-C motif chemokine ligand 1)
- CX3CR1 (C-X3-C motif chemokine receptor 1)
- DCT (dopachrome tautomerase)
- DISC1 (DISC1 scaffold protein)
- DRD2 (dopamine receptor D2)
- FZD3 (frizzled class receptor 3)
- LRP2 (LDL receptor related protein 2)
- LYN (LYN proto-oncogene, Src family tyrosine kinase)
- NOTCH1 (notch receptor 1)
- PITX3 (paired like homeodomain 3)
- RYK (receptor like tyrosine kinase)
- SMARCD3 (SWI/SNF related BAF chromatin remodeling complex subunit D3)
- VEGFA (vascular endothelial growth factor A)
- WDR62 (WD repeat domain 62)
- ZNF335 (zinc finger protein 335)

GO term: positive regulation of neural precursor cell proliferation
Any process that activates or increases the frequency, rate or extent of neural precursor cell proliferation.
Identifier: GO:2000179
Parent terms: is a positive regulation of cell population proliferation; is a regulation of neural precursor cell proliferation
Regulates: positively regulates neural precursor cell proliferation
Child terms with annotated genes: positive regulation of neuroblast proliferation (13); positive regulation of oligodendrocyte progenitor proliferation (2); positive regulation of cell proliferation in midbrain (2)
